Organism: Mus musculus (genes given as human orthologs)
Source: Harmonizome dataset MPO Gene-Phenotype Associations
Set type: phenotype
Association: gene-phenotype associations from phenotyping studies of knockout mice
Measurement: association by various assays depending on phenotype

Genes (54):
- PTGS1 (prostaglandin-endoperoxide synthase 1)
- LTA (lymphotoxin alpha)
- CD1D (CD1d molecule)
- C3 (complement C3)
- TNF (tumor necrosis factor)
- CLEC5A (C-type lectin domain containing 5A)
- TNFSF15 (TNF superfamily member 15)
- CD44 (CD44 molecule (IN blood group))
- BMX (BMX non-receptor tyrosine kinase)
- CFB (complement factor B)
- MMP9 (matrix metallopeptidase 9)
- TLR4 (toll like receptor 4)
- IL6 (interleukin 6)
- CTSS (cathepsin S)
- ADAMTS5 (ADAM metallopeptidase with thrombospondin type 1 motif 5)
- CFP (complement factor properdin)
- CXCR2 (C-X-C motif chemokine receptor 2)
- CDKN1A (cyclin dependent kinase inhibitor 1A)
- PIK3CD (phosphatidylinositol-4,5-bisphosphate 3-kinase catalytic subunit delta)
- F2RL1 (F2R like trypsin receptor 1)
- TYK2 (tyrosine kinase 2)
- PGLYRP2 (peptidoglycan recognition protein 2)
- FCGR2A (Fc gamma receptor IIa)
- ALOX5AP (arachidonate 5-lipoxygenase activating protein)
- RASGRP4 (RAS guanyl releasing protein 4)
- FCGR3A (Fc gamma receptor IIIa)
- PIK3CG (phosphatidylinositol-4,5-bisphosphate 3-kinase catalytic subunit gamma)
- ZAP70 (zeta chain of T cell receptor associated protein kinase 70)
- AIF1 (allograft inflammatory factor 1)
- PLCG2 (phospholipase C gamma 2)
- KSR1 (kinase suppressor of ras 1)
- PTGS2 (prostaglandin-endoperoxide synthase 2)
- CD69 (CD69 molecule)
- LTB4R (leukotriene B4 receptor)
- IL1R1 (interleukin 1 receptor type 1)
- NDST2 (N-deacetylase and N-sulfotransferase 2)
- GPSM3 (G protein signaling modulator 3)
- ACAN (aggrecan)
- FCGR1A (Fc gamma receptor Ia)
- TNFSF13 (TNF superfamily member 13)
- DUSP2 (dual specificity phosphatase 2)
- PTGER4 (prostaglandin E receptor 4)
- IRF1 (interferon regulatory factor 1)
- ADAM8 (ADAM metallopeptidase domain 8)
- SYVN1 (synoviolin 1)
- MYD88 (MYD88 innate immune signal transduction adaptor)
- TPSAB1 (tryptase alpha/beta 1)
- LTB4R2 (leukotriene B4 receptor 2)
- TYROBP (transmembrane immune signaling adaptor TYROBP)
- PLAU (plasminogen activator, urokinase)
- KIT (KIT proto-oncogene, receptor tyrosine kinase)
- NFKBIB (NFKB inhibitor beta)
- F2 (coagulation factor II, thrombin)
- NOD2 (nucleotide binding oligomerization domain containing 2)

Set: decreased susceptibility to induced joint inflammation
reduced or absent inflammatory response in the joints due to chemical or mechanical agents (Mammalian Phenotype Ontology, MP_0003079)
Link: http://www.informatics.jax.org/searches/Phat.cgi?id=MP:0003079
